# ABpraaapap

Organism: Caenorhabditis elegans
Source: Alliance of Genome Resources curated wild-type expression

embryonic cell

Genes expressed here (3):
- egl-18 (Putative transcription factor egl-18): (Nematoda Life Stage, in situ reporter) PMID:11532911
- elt-6 (Transcription factor elt-6): (Nematoda Life Stage, in situ reporter) PMID:11532911
- ten-1 (EGF-like domain-containing protein;Teneurin-1;Tox-GHH domain-containing protein): (Nematoda Life Stage, in situ reporter) PMID:15936327

Identifier: WBbt:0006629
Parent terms: is a embryonic cell
